Organism: Mus musculus
Source: Mouse Genome Informatics, Mammalian Phenotype annotations of single-gene genotypes

Genes whose perturbation gives this phenotype (2):
- Sgk3 (serum/glucocorticoid regulated kinase 3): Sgk3<tm1Okad>/Sgk3<tm1Okad> PMID:16103225
- Vdr (vitamin D (1,25-dihydroxyvitamin D3) receptor): Vdr<tm1Ska>/Vdr<tm1Ska> PMID:11851870

Phenotype: decreased hair follicle cell proliferation
reduction in the expansion rate of a hair follicle cell population by cell division
Identifier: MP:0030575
Synonyms: reduced hair follicle cell proliferation
Parent terms: is a abnormal hair follicle cell proliferation
